Organism: Saccharomyces cerevisiae S288C
Source: Saccharomyces Genome Database phenotype annotations

Genes whose perturbation gives this phenotype (2):
- CRH1 (transglycosylase): null, classical genetics PMID:9717239
- TPP1 (polynucleotide 3'-phosphatase): null, classical genetics PMID:9717239

Phenotype: resistance to chemicals: normal (miconazole)
Parent terms: is a resistance to chemicals: normal
